Organism: Homo sapiens
Source: Probes & Drugs

Targets (6):
- EGFR (epidermal growth factor receptor): biochemical pActivity 5.13
- FGFR2 (fibroblast growth factor receptor 2): biochemical pActivity 5.63
- GSK3A (glycogen synthase kinase 3 alpha): biochemical pActivity 5.4
- GSK3B (glycogen synthase kinase 3 beta): biochemical pActivity 5.4
- KDR (kinase insert domain receptor): biochemical pActivity 7.2
- PDGFRB (platelet derived growth factor receptor beta): biochemical pActivity 5.55

Compound: PD082606
